FMO1 (Saccharomyces cerevisiae): relations recorded in curated interaction databases

FMO1 interacts with CCR4 (BioGRID) [PMID 29158339]; SSA1 (IntAct) [PMID 19536198].